Gene list: Locally Advanced Squamous Cell Carcinoma
Species: Homo sapiens
Database: Harmonizome dataset DisGeNET Gene-Disease Associations
Link: https://www.disgenet.org/browser/0/1/0/C4727578
Set type: disease
Association: gene-disease associations curated from genetic association studies
Measurement: genetic association by data aggregation from genome-wide association and other genetic association studies

Genes (9):
- CDKN2A (cyclin dependent kinase inhibitor 2A)
- EGFR (epidermal growth factor receptor)
- ENO2 (enolase 2)
- GORASP1 (golgi reassembly stacking protein 1)
- IGF2R (insulin like growth factor 2 receptor)
- RELA (RELA proto-oncogene, NF-kB subunit)
- SMUG1 (single-strand-selective monofunctional uracil-DNA glycosylase 1)
- SYT1 (synaptotagmin 1)
- WNK1 (WNK lysine deficient protein kinase 1)
